minus-end directed microfilament motor activity
Gallus gallus, Gene Ontology annotations

A motor activity that generates movement along a microfilament towards the minus end, driven by ATP hydrolysis. The minus end of an actin filament is the end that does not preferentially add actin monomers.

Identifier: GO:0060001
Synonyms: minus-end directed actin-filament motor activity; pointed-end directed actin-filament motor activity
Parent terms: is a microfilament motor activity
Aspect: molecular function
Evidence codes: IDA direct assay

Genes annotated directly (1):
- MYO5A (myosin VA): enables, IDA PMID:10519557
